GO term: ligand-independent adenylate cyclase-activating G protein-coupled receptor signaling pathway
Species: Macaca mulatta
Database: Gene Ontology annotations
Description: A G protein-coupled receptor signaling pathway in which the receptor constitutively activates adenylate cyclase, without binding to an agonist.
Identifier: GO:0038035
Parent terms: is a adenylate cyclase-activating G protein-coupled receptor signaling pathway; is a signal transduction in absence of ligand
Aspect: biological process
Evidence codes: IBA biological aspect of ancestor; IEA electronic annotation

Genes annotated directly (2):
- GPR61 (G protein-coupled receptor 61): involved in, IBA; IEA
- GPR62 (G protein-coupled receptor 62): involved in, IBA; IEA
